Endocytosis
Caenorhabditis elegans, WormEnrichr library KEGG 2019

Set type: genes taking part in a curated pathway

Genes (105):
- agef-1 (SEC7 domain-containing protein)
- alx-1 (Apoptosis-linked gene 2-interacting protein X 1)
- amph-1 (Amphiphysin)
- apa-2 (AP-2 complex subunit alpha)
- apb-1 (AP complex subunit beta)
- aps-2 (AP complex subunit sigma)
- arf-1 (ADP-ribosylation factor 1-like 2)
- arf-6 (ADP-ribosylation factor 6)
- arr-1 (Beta-arrestin arr-1)
- arx-3 (Actin-related protein 2/3 complex subunit)
- arx-4 (putative actin-related protein 2/3 complex subunit 2)
- arx-5 (putative actin-related protein 2/3 complex subunit 3)
- arx-6 (putative actin-related protein 2/3 complex subunit 4)
- arx-7 (Actin-related protein 2/3 complex subunit 5)
- bris-1 (SEC7 domain-containing protein)
- C01A2.4 (Charged multivesicular body protein 2b)
- C46H11.3 (putative actin-related protein 2/3 complex subunit 5)
- cap-1 (F-actin-capping protein subunit alpha)
- cap-2 (F-actin-capping protein subunit beta)
- cav-1 (Caveolin;Caveolin-1)
- cav-2 (Caveolin-2)
- cdc-42 (Cell division control protein 42 homolog)
- chc-1 (putative clathrin heavy chain 1)
- chmp-7 (CHMP7 winged helix domain-containing protein)
- cnt-1 (ANK_REP_REGION domain-containing protein;Arf-GAP with coiled-coil, ANK repeat and PH domain-containing protein 2;Truncated cnt-1)
- cnt-2 (Arf-GAP with ANK repeat and PH domain-containing protein cnt-2)
- crp-1 (Cdc-42 Related Protein)
- dab-1 (PID domain-containing protein)
- ddl-1 (WASH complex subunit homolog 3)
- ddl-2 (WASH complex subunit homolog 1)
- did-2 (Charged multivesicular body protein 1b)
- dpy-23 (AP-2 complex subunit mu)
- dyn-1 (Dynamin)
- eea-1 (FYVE-type domain-containing protein)
- efa-6 (Exchange factor for Arf-6)
- ehs-1 (Eps15 (endocytosis protein) Homologous Sequence)
- epn-1 (ENTH domain-containing protein)
- F11F1.1 (DUF148 domain-containing protein;SXP/RAL-2 family protein Ani s 5-like cation-binding domain-containing protein)
- F35A5.8 (BAR domain-containing protein;SH3 domain-containing GRB2-like protein B1)
- F44E5.4 (Heat shock protein 70)
- F44E5.5 (Heat shock protein 70)
- gbf-1 (Golgi-specific brefeldin A-resistance guanine nucleotide exchange factor 1 homolog)
- grk-1 (G protein-coupled receptor kinase 1)
- grk-2 (G protein-coupled receptor kinase 2)
- grp-1 (GTP exchange factor for ARFs 1)
- hgrs-1 (Hepatocyte growth factor-regulated tyrosine kinase substrate)
- hsp-1 (Heat shock protein hsp-1)
- hsp-70 (Heat shock protein 70)
- istr-1 (IST1 homolog)
- let-23 (Receptor tyrosine-protein kinase let-23;receptor protein-tyrosine kinase)
- mvb-12 (Multivesicular body subunit 12A)
- par-3 (PDZ domain-containing protein;Partitioning defective protein 3)
- par-6 (Partitioning defective protein 6)
- pkc-3 (Protein kinase C-like 3)
- pld-1 (Phospholipase)
- ppk-1 (PIPK domain-containing protein)
- ppk-3 (1-phosphatidylinositol-3-phosphate 5-kinase)
- R12C12.5 (Charged multivesicular body protein 4b)
- rab-10 (Ras-related protein Rab-10)
- rab-11.1 (Ras-related protein rab-11.1)
- rab-11.2 (Ras-related protein Rab-25)
- rab-35 (Ras-related protein Rab-35)
- rab-5 (small monomeric GTPase)
- rab-7 (Ras-related protein Rab-7a)
- rab-8 (Ras-related protein Rab-8A)
- rabn-5 (FYVE-type domain-containing protein)
- rabs-5 (FYVE-type domain-containing protein)
- rfgp-1 (ADP-ribosylation factor GTPase-activating protein 1)
- rfgp-2 (ARF GTPase activating Protein)
- rfip-1 (FIP-RBD domain-containing protein)
- rho-1 (Ras-like GTP-binding protein rhoA)
- rme-1 (Dynamin-type G domain-containing protein)
- sli-1 (E3 ubiquitin-protein ligase CBL)
- smap-1 (Arf-GAP domain-containing protein)
- snx-1 (PX domain-containing protein)
- snx-3 (Sorting nexin-3)
- snx-6 (PX domain-containing protein;Sorting nexin/Vps5-like C-terminal domain-containing protein)
- spg-20 (Inheritance of peroxisomes protein 1)
- src-1 (Tyrosine protein-kinase src-1)
- stam-1 (Signal transducing adapter molecule 1)
- T23G11.7 (HAUS6_N domain-containing protein;Vacuolar protein sorting-associated protein VTA1 homolog)
- tsg-101 (Tumor susceptibility gene 101 protein)
- unc-116 (Kinesin heavy chain)
- unc-57 (Endophilin-A homolog)
- usp-50 (ubiquitinyl hydrolase 1)
- vps-2 (Charged multivesicular body protein 2a)
- vps-20 (Charged multivesicular body protein 6)
- vps-22 (Vacuolar-sorting protein SNF8)
- vps-24 (Charged multivesicular body protein 3)
- vps-25 (Vacuolar protein-sorting-associated protein 25)
- vps-26 (Vacuolar protein sorting-associated protein 26)
- vps-28 (Vacuolar protein sorting-associated protein 28 homolog)
- vps-29 (Vacuolar protein sorting-associated protein 29)
- vps-32.1 (Charged multivesicular body protein 4b)
- vps-35 (Vacuolar protein sorting-associated protein 35)
- vps-36 (Vacuolar protein-sorting-associated protein 36)
- vps-37 (VPS37 C-terminal domain-containing protein)
- vps-4 (vesicle-fusing ATPase)
- vps-45 (Vacuolar protein sorting-associated protein 45)
- vps-60 (Charged multivesicular body protein 5)
- wshc-4 (HEPN_LA2681 domain-containing protein)
- wshc-5 (WASH complex subunit strumpellin)
- wsp-1 (CRIB domain-containing protein)
- wwp-1 (E3 ubiquitin-protein ligase wwp-1)
- Y92H12A.2 (E3 ubiquitin-protein ligase;HECT-type E3 ubiquitin transferase)
